Ferroptosis drivers, FerrDb: gene and evidence
Organism: Homo sapiens

PRMT1: Importantly, genetic depletion or pharmacological inhibition of PRMT1 in mice prevents ferroptotic events in the liver and improves the overall survival under concanavalin A (ConA) exposure [PRMT1 inhibits SLC7A11, SLC7A11 inhibits Ferroptosis; validated; PMID 39178116]
miR21: NaAsO2-induced ferroptosis was inhibited by miR-21 knockdown, which was supported by reversed levels of iron ion, MDA, GSH and GPX4 [MIR21 inhibits FTH1, FTH1 inhibits Ferroptosis; validated; PMID 39186845]
circ-calm: Endonuclear circ-calm4 facilitated ferroptosis in PASMCs under hypoxic conditions [cir-calm promotes Ferroptosis; validated; PMID 39187041]
NDRG2: NDRG2 promotes ferroptosis in OGD/R-treated astrocytes [NDRG2 inhibits Wnt3a, Wnt3a promotes β-catenin, β-catenin inhibits Ferroptosis; validated; PMID 39193856]
USP13: In contrast, USP13 knockdown significantly inhibited ferroptosis events [USP13 promotes ATG7, ATG7 promotes Ferroptosis; validated; PMID 39214053]
MARCHF6: MARCHF6 induces ferroptosis by promoting the degradation of Ac/N-degron-bearing substrates [MARCHF6 promotes Ferroptosis; validated; PMID 39216628]
ANK1: ANK1 inhibits malignant progression of osteosarcoma by promoting ferroptosis [ANK1 promotes Ferroptosis; validated; PMID 39217322]
CDKN1A: CDKN1A induced ferroptosis in HK-2 and NRK-52E cells [CDKN1A promotes Ferroptosis; validated; PMID 39353481]
GPR4: Inhibition of acid-sensing receptor GPR4 attenuates neuronal ferroptosis via RhoA/YAP signaling in a rat model of subarachnoid hemorrhage [GPR4 promotes Ferroptosis; validated; PMID 39393553]
MIR138-1: The above results disclosed that miR-138-5p suppressed growth and facilitated ferroptosis of gefitinib-resistant LUAD cells by targeting LCN2 [MIR138-1 inhibits LCN2, LCN2 inhibits Ferroptosis; deduced; PMID 39394098]
MIR138-2: The above results disclosed that miR-138-5p suppressed growth and facilitated ferroptosis of gefitinib-resistant LUAD cells by targeting LCN2 [MIR138-2 inhibits LCN2, LCN2 inhibits Ferroptosis; deduced; PMID 39394098]
TRIM7: TRIM7 knockdown represses LPS-induced ferroptosis [TRIM7 promotes Akt, Akt promotes Ferroptosis; validated; PMID 39446150]
BRIP1: BRIP1 Induced Ferroptosis to Inhibit Glioma Cells and was Associated with Increased Oxidative Stress [BRIP1 inhibits SLC7A11, SLC7A11 inhibits Ferroptosis; validated; PMID 39600281]
RFX1: In this study, we found that RFX1 promote ferroptosis in HCC cells [RFX1 promotes BECN1, BECN1 inhibits SLC7A11, SLC7A11 inhibits Ferroptosis; validated; PMID 39652303]
AEBP1: These results suggested AEBP1 silencing attenuated ferroptosis in OGD/R-treated HT22 cells [AEBP1 inhibits PRKCA, PRKCA inhibits Ferroptosis; validated; PMID 39670965]
CAPN1: Calpain-1 Is Up-Regulated in BLM-Induced Pulmonary Fibrosis and Contributes to Ferroptosis and Fibrosis [CAPN1 promotes Ferroptosis; validated; PMID 39326733]
CASP6: High expression of Caspase-6 induced ferroptosis in HTR8/SVneo cells [CASP6 promotes HMGB1, HMGB1 promotes Ferroptosis; validated; PMID 39121610]
SLC2A1: Interestingly, GLUT1 inhibition significantly suppressed ferroptosis in trophoblast cells under high glucose conditions [SLC2A1 promotes AMPK, AMPK promotes ACC, ACC promotes Ferroptosis; validated; PMID 39707215]
IL12B: IL-12p40 deficiency attenuated cardiac dysfunction and cardiomyocyte ferroptosis in DICCM [IL12B promotes Th17, Th17 promotes Ferroptosis; validated; PMID 39298642]
IL17D: IL-17D induces ferroptosis and inflammation in vascular endothelial cells [IL17D promotes miR-181a-5p, miR-181a-5p inhibits SLC7A11, SLC7A11 inhibits Ferroptosis; validated; PMID 39510035]
MIR485: MiR-485-5p overexpression diminished the protective role of exosomal SNHG7 in IL-1β-induced ferroptosis [MIR485 inhibits FSP1, FSP1 inhibits Ferroptosis; validated; PMID 39363054]
LDHA: LDHA aggravates CD- or IKE-induced HASMC ferroptosis [LDHA promotes Ferroptosis; validated; PMID 39605213]
RIPK4: RIPK4 promotes oxidative stress and ferroptotic death through the downregulation of ACSM1 [RIPK4 inhibits ACSM1, ACSM1 inhibits Ferroptosis; validated; PMID 39316049]
MVP: Suppression of MVP decelerates FGF21-mediated ferroptosis in HCC cells [MVP promotes NOX4, NOX4 promotes Ferroptosis; validated; PMID 39143889]
USP38: In vivo experiments similarly demonstrated that USP38 significantly exacerbated H/R-induced ferroptosis [USP38 promotes P53, P53 inhibits SLC7A11, SLC7A11 inhibits Ferroptosis; validated; PMID 39642563]
